# IL20RB-AS1

Organism: Homo sapiens
Source: miEAA, NPInter mature

microRNAs (16):
hsa-miR-103a-2-5p hsa-miR-1298-5p hsa-miR-1306-3p hsa-miR-15b-5p hsa-miR-16-1-3p hsa-miR-195-3p hsa-miR-216a-3p hsa-miR-219a-5p hsa-miR-224-5p hsa-miR-362-5p hsa-miR-3681-3p hsa-miR-382-5p hsa-miR-424-5p hsa-miR-4458 hsa-miR-497-3p hsa-miR-500b-5p
